# ZNF746 (zinc finger protein 746)

Organism: Homo sapiens
Source: ChEA3, ARCHS4 co-expression library
Content: the 300 genes whose expression follows the factor's most closely across public RNA-seq samples

Co-expressed genes (300):
ZDHHC18, XPO6, FMNL1, MYO1F, NFAM1, TNFRSF10C, ARRB2, ADGRE3, NADK, CXCR2, ABTB1, SPI1, NBEAL2, CEACAM3, CXCR1, WAS, VASP, GMIP, ADAM8, FAM157A, HCK, ARAP1, LILRB3, NCF2, R3HDM4,
GLT1D1, SBNO2, FPR1, LRRC25, MMP25, FPR2, CSF3R, PHOSPHO1, ATG16L2, EFHD2, RASGRP4, DOK3, MNDA, ADGRG3, MXD1, FRAT2, SIRPB1, SMAP2, P2RY13, FRAT1, GRK2, CFP, ITGAX, CYTH4, TLR8,
VNN2, C5AR1, PPP1R18, ADGRE5, MOB3A, AKNA, ICAM3, FCGR3B, MED25, PILRA, FGR, SLC12A9, SIRPB2, MBOAT7, GRK6, PROK2, RARA, SIGLEC5, SLC6A6, NCF1, LILRB2, NCF1C, GPSM3, STK40, NCF4,
ZBTB7B, ZYX, IL17RA, GNAI2, NCF1B, ELF4, AP5B1, ALOX5, PTAFR, MAP3K3, LRP10, DENND3, FBRS, FFAR2, ARHGAP30, RASSF2, DPEP2, PBX2, CSK, LILRA6, SLC45A4, SECTM1, ARHGAP45, HRH2, ARHGAP27,
DHX34, CCR3, LYN, YPEL3, HCG27, ABCA7, IL6R, EVI2B, OSCAR, LSP1, LILRA2, DYSF, TNFRSF1B, TCIRG1, HLA-B, RIN3, MARK2, STK10, ITGB2, SIPA1, SHKBP1, MYO9B, FGD3, PPP1R9B, CORO1A,
CCDC88B, TGFB1, PLCB2, SSH2, TRIM25, JAML, HLA-C, CHST15, ZNF467, EHBP1L1, TLE3, LILRA1, PIK3CD, PREX1, RXRA, NIBAN1, IMPDH1, AQP9, ARHGEF1, PLEKHO2, SH3BP1, CSNK1G2, THEMIS2, ARHGEF2, WDTC1,
LRCH4, ZNF865, PHC2, STAT6, SLC25A37, PTPN6, SIGLEC14, SAP25, LITAF, IGF2R, MCL1, TYK2, ARHGAP4, RAB43, SEC14L1, TNFRSF1A, LFNG, IFITM2, SH3BP5L, MSRB1, ADGRE2, CTSS, OGFR, STAT5B, TLR4,
WIPF1, KMT2D, UNC13D, PRKCD, SIGLEC9, SH3BP2, HLA-A, PTPRJ, MAP3K11, SMCR8, RBM38, TYROBP, PPM1F, KLF13, RGS14, IQSEC1, FAM78A, PSD4, NLRC4, TLR6, APOBEC3A, SIRPA, DNM2, SLC25A39, TFEB,
DCAF15, HCLS1, LCP1, TLR1, KMT2B, FCN1, CPPED1, PACS1, S1PR4, CLEC7A, NAMPT, SP1, HK3, RHOG, CRTC2, GCA, FLOT2, ELL, ZNF646, RPS6KA1, SLC43A2, CEBPB, GNB2, FCGR3A, NHSL2,
HLA-E, PLXNC1, BCL3, NATD1, PPP6R1, LIMK2, RELT, MBD6, CSF2RB, TFE3, CHST11, DOCK8, TLR2, SLC12A6, SUN2, UPF1, PTK2B, RASSF3, CD300LB, KLF2, PIK3R5, TMEM154, CCR1, TXNIP, CR1,
UBALD2, MEFV, LILRA5, STXBP2, MPEG1, S100A9, LAPTM5, PRKD2, CIC, PARVG, TRANK1, ARHGAP25, PPP1R12C, SUSD6, TREML2, TEPSIN, PXN, MX2, TECPR2, RNF44, SORL1, RAB35, CYBA, GYPC, TLN1,
RNF166, RGS19, PSTPIP1, RAPGEF1, REXO1, SELL, DOCK2, PADI4, RASGRP2, GAB2, CYP4F3, SETD1B, LCP2, FAM53B, RNF19B, PLBD1, ANKRD13D, LIMD2, ULK1, UBXN6, OXER1, ABHD17A, FBRSL1, MGRN1, B3GNT8
